# response to estrogen

Organism: Xenopus laevis
Source: Gene Ontology annotations
Aspect: biological process
Evidence codes: TAS traceable author statement

Any process that results in a change in state or activity of a cell or an organism (in terms of movement, secretion, enzyme production, gene expression, etc.) as a result of stimulus by an estrogen, C18 steroid hormones that can stimulate the development of female sexual characteristics.

Genes annotated directly (1):
- ttr.L (transthyretin L homeolog): acts upstream of or within, TAS PMID:21147258

Further genes annotated to more specific terms (1):
- pelp1.L (proline, glutamate and leucine rich protein 1 L homeolog)

Identifier: GO:0043627
Synonyms: response to estrogen stimulus; response to oestrogen stimulus
Parent terms: is a response to hormone
Child terms with annotated genes: cellular response to estrogen stimulus (1)
